D-sorbitol catabolic process
Rattus norvegicus, Gene Ontology annotations

The chemical reactions and pathways resulting in the breakdown of sorbitol (D-glucitol), one of the ten stereoisomeric hexitols. It can be derived from glucose by reduction of the aldehyde group.

Identifier: GO:0006062
Synonyms: sorbitol breakdown; sorbitol catabolism; sorbitol degradation
Parent terms: is a D-sorbitol metabolic process; is a hexitol catabolic process
Aspect: biological process
Evidence codes: IBA biological aspect of ancestor; ISO sequence orthology

Genes annotated directly (1):
- Sord (sorbitol dehydrogenase): involved in, IBA; ISO
